# PLAA

Organism: Homo sapiens
Source: miEAA, NPInter mature

microRNAs (19):
- hsa-miR-133b
- hsa-miR-199a-5p
- hsa-miR-374a-3p
- hsa-miR-200a-5p
- hsa-miR-211-3p
- hsa-miR-1294
- hsa-miR-877-3p
- hsa-miR-4286
- hsa-miR-149-3p
- hsa-miR-613
- hsa-miR-642a-5p
- hsa-miR-141-3p
- hsa-miR-3148
- hsa-miR-199b-5p
- hsa-miR-224-5p
- hsa-miR-7-2-3p
- hsa-miR-4316
- hsa-miR-135b-5p
- hsa-miR-1306-3p
